synaptic vesicle cycle (GO:0099504)
Caenorhabditis elegans, WormEnrichr library Coexpression Predicted GO Biological Process 2018

Set type: genes predicted for the term from their co-expression with genes already linked to it

Genes (200):
aat-5, abts-3, ace-2, acy-2, acy-4, aex-3, aex-6, aldo-1, amt-3, atgp-1, avr-14, avr-15, B0303.11, bar-1, bug-1, cab-1, cal-4, camt-1, catp-7, ccb-1, cccp-1, cdka-1, ceh-14, ceh-18, ceh-24,
cfi-1, cha-1, cho-1, ckr-2, clip-1, cpna-4, cpna-5, cwp-5, daf-37, daf-5, dgk-1, dkf-2, dlk-1, dop-1, dop-2, dop-3, dop-5, dyn-1, eat-6, egl-10, egl-19, egl-2, egl-21, egl-3, egl-36,
egl-4, egl-8, exc-7, F10E7.9, F21D12.3, F54C9.7, fbl-1, flp-1, flp-13, flp-18, flp-7, flp-9, gap-1, gar-1, gar-2, gbb-1, gbb-2, gcy-28, glc-3, glr-5, gnrr-4, gpa-3, gpa-7, gpcp-1, grk-2,
hda-4, hif-1, ida-1, ist-1, jnk-1, jph-1, K09E9.4, K11H12.9, kcc-2, kcnl-2, kin-1, kin-2, kin-29, klu-1, lgc-39, lgc-46, lgc-50, lgc-56, lin-14, lin-18, lron-14, madd-4, madf-9, marc-5, mbl-1,
mca-3, mec-1, mef-2, mgl-2, mgl-3, mrp-1, nca-2, ncr-1, ncx-4, nep-2, nhr-6, nhx-4, nkb-1, nkb-3, nlg-1, nlp-1, nlp-14, npr-16, npr-28, npr-3, olrn-1, pck-1, pde-1, pde-3, pde-4,
pde-6, pdfr-1, pept-3, pkc-1, plc-1, ptl-1, qui-1, R08F11.1, rab-3, rbf-1, rig-6, rimb-1, sad-1, saeg-1, sbt-1, scd-2, slo-1, slo-2, snf-3, sng-1, snt-1, snt-3, snt-4, sol-1, sta-1,
syd-1, tag-180, tat-2, tax-6, tbc-14, tbc-8, tmc-1, tom-1, tpa-1, trk-1, trp-1, trp-2, tub-2, twk-17, twk-39, twk-7, twnk-1, tyra-3, ubc-17, ubc-21, ubc-8, unc-10, unc-103, unc-104, unc-11,
unc-13, unc-14, unc-16, unc-17, unc-18, unc-2, unc-25, unc-31, unc-32, unc-36, unc-41, unc-43, unc-49, unc-53, unc-58, unc-64, unc-7, unc-77, unc-79, unc-80, unc-9, Y4C6B.2, Y70G10A.3, Y92H12A.2, zfh-2
